# Isolated sulfite oxidase deficiency

Organism: Homo sapiens
Source: Orphanet rare diseases and associated genes

Associated genes (1):
- SUOX (sulfite oxidase): disease-causing germline mutation(s)

Identifier: ORPHA:99731
Parent terms: is a Encephalopathy due to sulfite oxidase deficiency
